# GO0030126 copi vesicle coat

Organism: Homo sapiens
Source: miEAA, miRWalk GO mature

microRNAs (44):
hsa-miR-30a-5p, hsa-miR-421, hsa-miR-193b-3p, hsa-miR-1260b, hsa-miR-877-3p, hsa-miR-423-3p, hsa-miR-484, hsa-miR-155-5p, hsa-miR-1296-5p, hsa-miR-10a-5p, hsa-miR-361-5p, hsa-miR-345-5p, hsa-miR-451a, hsa-miR-106b-3p, hsa-miR-148a-3p, hsa-miR-23b-3p, hsa-miR-1-3p, hsa-let-7e-5p, hsa-miR-124-3p, hsa-miR-92a-3p, hsa-miR-16-5p, hsa-miR-98-5p, hsa-miR-24-3p, hsa-miR-185-5p, hsa-miR-195-5p,
hsa-miR-222-3p, hsa-miR-26b-5p, hsa-miR-148b-3p, hsa-miR-130b-5p, hsa-miR-93-5p, hsa-miR-423-5p, hsa-miR-130b-3p, hsa-miR-335-5p, hsa-let-7b-5p, hsa-miR-92b-3p, hsa-miR-744-5p, hsa-miR-181b-5p, hsa-miR-652-3p, hsa-miR-324-3p, hsa-miR-26a-5p, hsa-let-7a-5p, hsa-miR-221-3p, hsa-miR-1301-3p, hsa-miR-30c-5p
